Disease: combined oxidative phosphorylation deficiency 53
Species: Mus musculus
Database: Alliance of Genome Resources disease annotations
Description: A combined oxidative phosphorylation deficiency characterized by congenital-to-infantile onset, hypomyelination, microcephaly, liver dysfunction, and recurrent autoinflammation that has material basis in homozygous mutation in the C2ORF69 gene on chromosome 2q33.
Identifier: DOID:0070426
Synonyms: COXPD53; Elbracht-Isikay syndrome; global developmental delay, progressive microcephaly, structural brain abnormalities, and autoinflammation
Parent terms: is a autosomal recessive disease; is a combined oxidative phosphorylation deficiency
Evidence codes: IEA electronic annotation

Associated genes (1):
- 1700066M21Rik (RIKEN cDNA 1700066M21 gene): implicated via orthology, IEA based on C2orf69 (Hsa)
